# RIMBP2

Organism: Homo sapiens
Source: miEAA, miRTarBase mature

microRNAs (9):
hsa-miR-330-3p, hsa-miR-513c-5p, hsa-miR-371a-5p, hsa-miR-371b-5p, hsa-miR-616-5p, hsa-miR-373-5p, hsa-miR-4286, hsa-miR-514b-5p, hsa-miR-372-5p
